mmu-miR-3544-5p
Mus musculus, DIANA-TarBase v9

Targets supported by HITS-CLIP (11):
- Msn (moesin)
- Hipk3 (homeodomain interacting protein kinase 3)
- Prr13 (proline rich 13)
- E2f2 (E2F transcription factor 2)
- Rnf167 (ring finger protein 167)
- Pon2 (paraoxonase 2)
- Fbxw2 (F-box and WD-40 domain protein 2)
- Raph1 (Ras association (RalGDS/AF-6) and pleckstrin homology domains 1)
- Kif5b (kinesin family member 5B)
- Sf3b2 (splicing factor 3b, subunit 2)
- Bpnt2 (3'(2'), 5'-bisphosphate nucleotidase 2)
